Organism: Gallus gallus
Source: Gene Ontology annotations
Aspect: molecular function
Evidence codes: IBA biological aspect of ancestor; IEA electronic annotation

Genes annotated directly (1):
- IVD: enables, IEA; IBA

GO term: 3-methylbutanoyl-CoA dehydrogenase activity
Catalysis of the reaction: 3-methylbutanoyl-CoA + H+ + oxidized [electron-transfer flavoprotein] = 3-methyl-(2E)-butenoyl-CoA + reduced [electron-transfer flavoprotein].
Identifier: GO:0008470
Synonyms: isovaleryl-CoA dehydrogenase activity
Parent terms: is a short-chain fatty acyl-CoA dehydrogenase activity
